Organism: Homo sapiens
Source: Harmonizome dataset Pathway Commons Protein-Protein Interactions
Set type: interacting protein
Association: protein-protein associations from low-throughput or high-throughput protein-protein interaction data
Measurement: association by data aggregation

Genes (12):
ACE, TIMP3, GNAI2, AGTRAP, MTUS1, GNAI3, ERBB3, ZBTB16, AGT, SNTA1, ERBIN, PIK3CB

Gene list: AGTR2
angiotensin II receptor, type 2. The protein encoded by this gene belongs to the G-protein coupled receptor 1 family, and functions as a receptor for angiotensin II. It is an intergral membrane protein that is highly expressed in fetus, but scantily in adult tissues, except brain, adrenal medulla, and atretic ovary. This receptor has been shown to mediate programmed cell death and this apoptotic function may play an important role in developmental biology and pathophysiology. Mutations in this gene are been associated with X-linked mental retardation. [provided by RefSeq, Jan 2010] (NCBI Entrez Gene Database, 186)
Link: http://www.ncbi.nlm.nih.gov/gene/186
